Organism: Homo sapiens
Source: GenCC gene-disease validity submissions

Genes (1):
- LOXHD1 (lipoxygenase homology PLAT domains 1): definitive (autosomal recessive, Ambry Genetics); strong (autosomal recessive, Labcorp Genetics (formerly Invitae)) PMID:157920 PMID:190444; definitive (autosomal recessive, G2P); strong (autosomal recessive, PanelApp Australia) PMID:19732867 PMID:21465660; 1 more

Disease: autosomal recessive nonsyndromic hearing loss 77
Identifier: MONDO:0013119
